Cystathioninuria
Homo sapiens, Orphanet rare diseases and associated genes

A rare inborn error of metabolism characterized by abnormal accumulation of plasma cystathionine and subsequent increased urinary excretion due to cystathionine gamma-lyase deficiency. The condition is considered benign without pathological relevance. Mode of inheritance is autosomal recessive.

Identifier: ORPHA:212
Parent terms: is a Disorder of methionine cycle and sulfur amino acid metabolism

Associated genes (1):
- CTH (cystathionine gamma-lyase): disease-causing germline mutation(s) (loss of function), PMID:20584029 PMID:19428278
